Organism: Rattus norvegicus
Source: SMPDB, Enrichment Map gene sets
Note: members projected from human orthologs

Genes (29):
Slc22a2 Slc7a5 Slc7a9 Slc38a4 Slc12a1 Slc14a2 Slc1a1 Atp1a2 Atp1a3 Slc3a1 Slc12a3 Atp1a1 Slc12a6 Slc6a20a Slc3a2 Slc7a6 Scnn1a Atp1b1 Atp1a4 Nr3c2 Slc7a8 Slc22a6 Scnn1g Clcnkb Atp1b2
Atp1b3 Slc7a7 Fxyd2 Scnn1b

Pathway: Chlorothiazide Action Pathway
Identifier: SMP0000078
